Organism: Homo sapiens
Source: ChEA3 tissue library, muscle
Content: genes co-expressed with the factor in samples of this tissue

Co-expressed genes (300):
IL20, TRAV8-1, RPE65, TLR7, GARIN1B, KRT9, GJA8, GOLGA8EP, NPAS4, RP5-837M10.1, RNF39, THEM7P, RP11-166N6.1, RTL3, CA7, ITGA5, RP11-451O18.1, NXPE2, AMY1C, GIPC3, TBX22, IMPDH1P10, CABYR, TIFAB, CDH16,
VWA3B, TRAV5, RP1-34B20.4, ENTHD1, ARSH, GOLGA8DP, RP11-359P18.1, CCL3, FGF21, SLC46A2, ELK2BP, PANX3, CIR1P2, CTD-2008P7.6, CNOT6LP1, AC073135.4, SLC25A18, RP1-37N7.5, FMR1NB, IL19, RP11-157F24.1, HTR3C, LYZL2, EGR4, TUBB8P7,
SLC17A2, NHLH1, RP11-10A2.1, RPS5P7, SSTR3, OPTC, ALOXE3, GPR42, MMP12, RP11-751L19.1, OC90, TEX19, LL0XNC01-16G2.1, LGI3, KRTAP10-4, TIGD3, HCG4P8, CTC-661I16.2, EVPLL, TRAV11, DHDH, CABP2, TMEM95, OR7E35P, NANOS2,
CRYBA4, DMRTB1, KRTAP10-7, PLA2G12B, FOXJ1, UBE2V1P4, NPBWR1, HLA-G, JAKMIP1, MOB1AP2, TNK1, THOC6, RP11-529A4.12, HMGB1P26, CHRNA2, NLRP7, PNLDC1, UGT2A2, CFAP144P1, RP1-102G20.2, CRYBB2, AP000648.6, U82695.5, HSPD1P10, RP11-134L4.2,
PUDPP3, AP000593.5, CRLF2, RP11-616M22.9, OR14I1, RESP18, XRCC6P1, RP11-104D21.2, RP11-22K10.1, TRIML2, OR7E11P, KRTAP10-3, KPNA7, HSPA6, ATP2B3, LMNTD1, CCDC187, RP11-162D9.1, RP11-505O17.1, KRTAP19-5, HSPE1P24, OR9G3P, ACSM1, VCX3A, FAM117A,
GLYATL1P1, MYLKP1, RPL36P1, ACTRT2, DEDD2, ADAM19, ERICH5, KRT18P3, ZNRF4, AC114814.2, TCERG1L, PRSS29P, RP11-358N4.3, NAP1L4P2, TPSP2, CFAP53, DNMT3L, PRR30, HMGCS2, LHX5, RCC2P3, HSPA7, TUBB8P8, KRT78, TARM1,
TMPOP1, TPMTP4, RIPPLY1, RP5-934G17.6, CAMK1G, PRSS55, NUDC, PEDS1, GLT6D1, FFAR3, RP6-43L17.2, TEKT3, OR8U3, SLC25A5P4, PRM1, ACTA2, LELP1, CABYRP1, ZFAND2A, GAPDHP53, TUBB8, KRTAP24-1, CTB-60E11.11, DEFB121, CD1A,
NXF4, NKX2-2, MRGPRX2, SYT3, GLOD5, VCX, HMGN1P34, GARIN3, TUFT1, RP11-434D2.11, IFNL2, TEX14, GLRA4, RP1-72A23.1, OR10G4, TRAV2, C9orf57, AC104304.4, OR7E62P, TMPRSS9, RP11-550F7.1, IFNWP18, SERPINC1, INTS9, RLN3,
ADGRG5, CHORDC2P, NSG2, RP11-720N19.1, TULP2, RP11-665C14.1, RPL7AP61, SCGB1D4, DNAI2, OR6D1P, IQCJ-SCHIP1, HOXC12, LRRC52, MYO7A, CNGA3, FRMD1, RSPH10B2, RP11-57B24.1, CPNE6, CTD-2335L22.6, KRT18P50, ZFHX2, TAP1, RARRES2P8, GKN2,
DHX34, MEF2B, SLC2A9, CTB-47B8.4, OPN1MW2, DRD5, RP11-149P14.1, ARF1P3, VSTM1, HPX, MTND3P24, OR9G1, LHX8, RAG1, HSPA1L, SERINC4, RP11-345E19.2, CHAC1, RP11-468N14.12, HSPH1, LACTBL1, RP11-358N4.6, RP6-43L17.1, RP11-309L24.6, GALNT9,
GTF2IRD2P1, SELPLG, KCNK18, RP11-504E21.1, AC018880.1, CTD-2613O8.1, MTND4P24, TSPYL2, TNP2, FBXO47, RP13-644M16.3, RP11-959F10.4, IL31, MGAT5B, BMP15, CFAP57, EDN2, DKKL1P1, OR4K11P, OR5G1P, CCL4, IGBP1P4, C1orf94, KRT18P16, DNAAF3,
BTN1A1, CCDC9, MTND5P11, HMGB3P27, FAM124A, ONECUT3, MARK2P9, RP1-197J16.1, OR4A45P, ACOT12, BFSP1, TEKT1, KRT8P23, SPOCD1, RP11-336N8.4, CTB-50E14.5, WAS, SLC25A41, NPVF, RP11-810F22.1, ASCL1, OR7A11P, RP11-93K22.7, HSPA4L, PHKBP2

Transcription factor: BSX (brain specific homeobox)
